Phenotype: increased cellular trehalose level in spore
Species: Schizosaccharomyces pombe
Database: PomBase single-locus phenotype annotations
Description: A cell phenotype in which the amount of trehalose measured in a spore is higher than normal.
Identifier: FYPO:0002686
Parent terms: is a increased cellular trehalose level

Genes whose perturbation gives this phenotype (3):
- gpa2 (heterotrimeric G protein alpha-2 subunit Gpa2): gpa2delta (deletion, Enzyme assay data) PMID:38889144
- ntp1 (alpha,alpha-trehalase Ntp1): ntp1delta (deletion, Enzyme assay data) PMID:38889144; ntp1delta (deletion, cell growth assay) PMID:11094289
- pka1 (cAMP-dependent protein kinase catalytic subunit Pka1): pka1delta (deletion, Enzyme assay data) PMID:38889144
